# DESVENLAFAXINE SUCCINATE

Organism: Homo sapiens
Source: DGIdb

Targets (6):
- CYP2D6 (cytochrome P450 family 2 subfamily D member 6 (gene/pseudogene)): FDA, PharmGKB
- HTR7 (5-hydroxytryptamine receptor 7): PharmGKB
- SLC6A2 (solute carrier family 6 member 2): inhibitor; ChEMBL, GuideToPharmacology, TEND, TdgClinicalTrial
- SLC6A3 (solute carrier family 6 member 3): inhibitor; GuideToPharmacology
- SLC6A4 (solute carrier family 6 member 4): inhibitor; ChEMBL, GuideToPharmacology, TEND, TTD, TdgClinicalTrial
- UGT1A1 (UDP glucuronosyltransferase family 1 member A1): PharmGKB
